Nuclear factor NF-kappa-B (NFKB)
Therapeutic Target Database, successful target

Gene: NFKB1; NFKB2; RELA; RELB; REL
Synonyms: Nuclear factor of kappa light polypeptide gene enhancer in B-cells; DNA-binding factor KBF
Function: NF-kappa-B is a homo- or heterodimeric complex formed by the Rel-like domain-containing proteins RELA/p65, RELB, NFKB1/p105, NFKB1/p50, REL and NFKB2/p52. The dimers bind at kappa-B sites in the DNA of their target genes and the individual dimers have distinct preferences for different kappa-B sites that they can bind with distinguishable affinity and specificity. Different dimer combinations act as transcriptional activators or repressors, respectively. NF-kappa-B is controlled by various mechanisms of post-translational modification and subcellular compartmentalization as well as by interactions with other cofactors or corepressors. NF-kappa-B complexes are held in the cytoplasm in an inactive state complexed with members of the NF-kappa-B inhibitor (I-kappa-B) family. In a conventional activation pathway, I-kappa-B is phosphorylated by I-kappa-B kinases (IKKs) in response to different activators, subsequently degraded thus liberating the active NF-kappa-B complex which translocates to the nucleus. In a non-canonical activation pathway, the MAP3K14-activated CHUK/IKKA homodimer phosphorylates NFKB2/p100 associated with RelB, inducing its proteolytic processing to NFKB2/p52 and the formation of NF-kappa-B RelB-p52 complexes. The NF-kappa-B heterodimeric RelB-p52 complex is a transcriptional activator. The NF-kappa-B p52-p52 homodimer is a transcriptional repressor. NFKB2 appears to have dual functions such as cytoplasmic retention of attached NF-kappa-B proteins by p100 and generation of p52 by a cotranslational processing. The proteasome-mediated process ensures the production of both p52 and p100 and preserves their independent function. p52 binds to the kappa-B consensus sequence 5'-GGRNNYYCC-3', located in the enhancer region of genes involved in immune response and acute phase reactions. p52 and p100 are respectively the minor and major form; the processing of p100 being relatively poor. Isoform p49 is a subunit of the NF-kappa-B protein complex, which stimulates the HIV enhancer in synergy with p65. In concert with RELB, regulates the circadian clock by repressing the transcriptional activator activity of the CLOCK-ARNTL/BMAL1 heterodimer. NF-kappa-B is a pleiotropic transcription factor present in almost all cell types and is the endpoint of a series of signal transduction events that are initiated by a vast array of stimuli related to many biological processes such as inflammation, immunity, differentiation, cell growth, tumorigenesis and apoptosis.

Drugs by highest clinical status
Approved: Sulfasalazine (activator)
Phase 3: Triptolide (inhibitor); Laquinimod (modulator); Edasalonexent (inhibitor); MD1003 (inhibitor)
Phase 2: Recoflavone (modulator); CZEN-002 (modulator); XP-23829 (inhibitor); PRO22 (inhibitor); L-ornithine phenylacetate (modulator); Vadimezan (modulator); CAT 1004 (inhibitor); Parthenolide (inhibitor)
Phase 1/2: Avrina (modulator)
Phase 1: LC-1 (inhibitor)
Patented: 1-hydroxyl-3,5-bis(4-hydroxylstyryl)benzene derivative 3 (inhibitor); PMID25553724-Compound-WO2011152671 2 (inhibitor); PMID25553724-Compound-WO2013082253 33 (modulator); PMID25553724-Compound-WO2011127048 32 (modulator); N-quinolin-benzene sulphonamide derivative 1 (inhibitor); N-quinolin-benzene sulphonamide derivative 3 (inhibitor); Tihourea derivative 1 (inhibitor); PMID25553724-Compound-US2012830453910 (inhibitor); PMID25553724-Compound-WO2013082253 31 (modulator); 1-hydroxyl-3,5-bis(4-hydroxylstyryl)benzene derivative 1 (inhibitor); Quinoxaline derivative 6 (inhibitor); 1-hydroxyl-3,5-bis(4-hydroxylstyryl)benzene derivative 4 (inhibitor); PMID25553724-Compound-EP20132578214 2 (inhibitor); PMID25553724-Compound-US2012820715110 (inhibitor); PMID25553724-Compound-WO2011127048 31 (modulator); Quinoxaline derivative 5 (inhibitor); PMID25553724-Compound-WO2011127048 34 (modulator); Quinoxaline derivative 1 (inhibitor); PMID25553724-Compound-US2011799419010 (inhibitor); PMID25553724-Compound-US2011796857710 (inhibitor); PMID25553724-Compound-US20138552206 4 (inhibitor); PMID25553724-Compound-US2011801300410 (inhibitor); PMID25553724-Compound-US2011000295210 (inhibitor); PMID25553724-Compound-US20130116324 2 (inhibitor); PMID25553724-Compound-US2012832440110 (inhibitor); PMID25553724-Compound-US2011806744710 (inhibitor); PMID25553724-Compound-US2011803494010 (inhibitor); 1-hydroxyl-3,5-bis(4-hydroxylstyryl)benzene derivative 2 (inhibitor); PMID25553724-Compound-WO2013082253 34 (modulator); Olenolic acid acetate derivative 1 (inhibitor); PMID25553724-Compound-US2012810604610 (inhibitor); Quinoxaline derivative 2 (inhibitor); Tihotungstate derivative 1 (inhibitor); PMID25553724-Compound-WO2011127048 33 (modulator); PMID25553724-Compound-WO2013082253 32 (modulator); PMID25553724-Compound-US2012819831110 (inhibitor); Quinoxaline derivative 3 (inhibitor); PMID25553724-Compound-US20138552206 5 (inhibitor); N-quinolin-benzene sulphonamide derivative 2 (inhibitor); Quinoxaline derivative 4 (inhibitor); PMID25553724-Compound-US2011788838110 (inhibitor)
Discontinued in Phase 3: P-1 (modulator)
Discontinued in Phase 1: SIM-916 (modulator); AS602868 (inhibitor)
Terminated: Tyloxapol (inhibitor); Gliotoxin (inhibitor); MOL-218 (inhibitor); HELENALIN (inhibitor)
Investigative: Centratherin (inhibitor); 4,5-ISOBUDLEIN A (inhibitor); BUDLEIN A (inhibitor); SP-650003 (modulator); 9-chloro-5H-6-thia-4,5-diaza-chrysene 6,6-dioxide (inhibitor); 5-chloro-N-(quinolin-8-yl)thiophene-2-sulfonamide (inhibitor); Isohelenin (inhibitor); 5-bromo-N-(quinolin-8-yl)thiophene-2-sulfonamide (inhibitor); ROCAGLAMIDE (inhibitor); HELENALINMETHACRYLATE (inhibitor); 4-nitro-N-(quinolin-8-yl)benzenesulfonamide (inhibitor); Miller-9E-enolide (inhibitor); 15-ACETOXY-EREMANTHOLIDE B (inhibitor); ATRIPLICIOLIDTIGLATE (inhibitor); Caffeic acid phenethyl ester (inhibitor); SCANDENOLIDE (inhibitor); 2beta-methoxy-2-deethoxyphantomolin (inhibitor); ARTORIGIDIN A (inhibitor); IkappaB-alphaM (inhibitor); 9-methyl-5H-6-thia-4,5-diaza-chrysene 6,6-dioxide (inhibitor); 9-fluoro-5H-6-thia-4,5-diaza-chrysene 6,6-dioxide (inhibitor); MOLEPHANTIN (inhibitor); Pycnogenol (inhibitor); Pyrrolidine dithiocarbamate (inhibitor); 1beta-methoxy-miller-9Z-enolide (inhibitor); 4beta,15-epoxy-miller-9E-enolide (inhibitor); 3,4-epoxydehydroleucodin (inhibitor); 2-amino-N-(quinolin-8-yl)benzenesulfonamide (inhibitor); ACHP (inhibitor); 4beta,15-epoxy-miller-9Z-enolide (inhibitor); Miller-9Z-enolide (inhibitor); 15-isobutyrylmiguanin (inhibitor); ARTOBILOXANTHONE (inhibitor); ENHYDRIN (inhibitor); BAY11-7082 (inhibitor); ISOGOIAZENSOLIDE (inhibitor); MOLEPHANTININ (inhibitor); 15-DEOXYBUDLEIN A (inhibitor); 7-hydroxycostunolide (inhibitor); Helenalin-2-methylbutyrate (inhibitor); 5H-6-thia-4,5-diaza-chrysene 6,6-dioxide (inhibitor); 2-oxoguaia-1,4,11(13)-trien-12,8alpha-olide (inhibitor); 9alpha-acetoxy-miller-1(10)Z-enolide (inhibitor); 2-nitro-N-(quinolin-8-yl)benzenesulfonamide (inhibitor); 15-deoxygoiazensolide (inhibitor); N-(quinolin-8-yl)thiophene-2-sulfonamide (inhibitor); 2-oxoguaia-1,4(15), 11(13)-trien-12,8beta-olide (inhibitor); DTD (inhibitor); PS-1145 (activator); G6976 (inhibitor)
